Organism: Rattus norvegicus
Source: miRDB v6.0
Method: targets predicted by MirTarget, scored from 50 to 100; a score above 80 is most likely real

Predicted targets, score 80 to 90 (29):
- Camta1 (calmodulin binding transcription activator 1)
- Opn3 (opsin 3)
- Plxna2 (plexin A2)
- Nrip3 (nuclear receptor interacting protein 3)
- Gfra2 (GDNF family receptor alpha 2)
- Htt (huntingtin)
- Rem1 (RRAD and GEM like GTPase 1)
- Efna2 (ephrin A2)
- Ube2ql1 (ubiquitin conjugating enzyme E2 QL1)
- Golga1 (golgin A1)
- Serpinf2 (serpin family F member 2)
- Cdc42bpa (CDC42 binding protein kinase alpha)
- Mgat3 (beta-1,4-mannosyl-glycoprotein 4-beta-N-acetylglucosaminyltransferase)
- Apc2 (APC regulator of WNT signaling pathway 2)
- Angel1 (angel homolog 1)
- Mtmr2 (myotubularin related protein 2)
- Atp1b1 (ATPase Na+/K+ transporting subunit beta 1)
- Tp63 (tumor protein p63)
- Lpar1 (lysophosphatidic acid receptor 1)
- Mfn2 (mitofusin 2)
- Rbm4b (RNA binding motif protein 4B)
- Tp53i11 (tumor protein p53 inducible protein 11)
- Fam32a (family with sequence similarity 32, member A)
- Vps52 (VPS52 subunit of GARP complex)
- Nxf1 (nuclear RNA export factor 1)
- Tmed1 (transmembrane p24 trafficking protein 1)
- Rad9b (RAD9 checkpoint clamp component B)
- Nat8f1 (N-acetyltransferase 8 (GCN5-related) family member 1)
- Slc6a15 (solute carrier family 6 member 15)

Predicted targets, score 90 to 100 (5):
Cops7a Pipox Ralbp1 Tfap2b Wnt5b

microRNA: rno-miR-221-5p
